Organism: Homo sapiens
Source: MSigDB 2026.2.Hs, Reactome pathways

Members (20):
- HAS1 (hyaluronan synthase 1)
- CHP1 (calcineurin like EF-hand protein 1)
- GUSB (glucuronidase beta)
- HYAL4 (hyaluronidase 4)
- HYAL3 (hyaluronidase 3)
- CD44 (CD44 molecule (IN blood group))
- HEXB (hexosaminidase subunit beta)
- STAB2 (stabilin 2)
- HAS2 (hyaluronan synthase 2)
- LYVE1 (lymphatic vessel endothelial hyaluronan receptor 1)
- SLC17A5 (solute carrier family 17 member 5)
- HMMR (hyaluronan mediated motility receptor)
- ABCC5 (ATP binding cassette subfamily C member 5)
- SPAM1 (sperm adhesion molecule 1)
- HAS3 (hyaluronan synthase 3)
- CEMIP (cell migration inducing hyaluronidase 1)
- HYAL1 (hyaluronidase 1)
- SLC9A1 (solute carrier family 9 member A1)
- HYAL2 (hyaluronidase 2)
- HEXA (hexosaminidase subunit alpha)

Gene list: REACTOME_HYALURONAN_METABOLISM
Hyaluronan metabolism
Exact source: R-HSA-2142845
